pop-1 (Protein pop-1)
Caenorhabditis elegans, GTRD 18.06

Method: at least one ChIP-seq meta-cluster of the factor in the promoter, -1000 to +100 bp from the transcription start site

Bound genes (101):
21ur-13979, atx-2, B0334.12, C01C4.5, C02B4.8, C02B4.t2, C02F12.t1, C04A11.t1, C06G1.t1, C10C6.8, C16C10.4, C27H5.9, C27H6.5, C28G1.2, C28G1.8, C28G1.9, C28G1.t1, C37A2.t1, C41C4.11, C41C4.15, C41C4.9, C46C2.8, C51F7.3, C51F7.4, C53C7.t1,
C53C7.t2, chst-1, cpr-9, daf-19, E03E2.t1, ears-2, ecps-1, F15G9.8, F15G9.t1, F15G9.t2, F30H5.4, F32E10.10, F35H8.10, F35H8.t1, F36H1.17, F41D9.t3, F44E5.4, F44E5.5, F46G11.11, F46G11.19, F46G11.t1, F46G11.t2, F56C3.t1, F57F5.7, F57F5.t1,
gcy-33, H09I01.2, H09I01.4, idhg-1, K11H12.12, K11H12.13, K11H12.8, K12H4.5, M02F4.t1, M02F4.t2, mir-51, mir-52, mlcd-1, mrps-28, rnf-121, rpl-15, rpl-3, sec-15, spcs-3, sre-23, T02E1.9, T03F7.14, T03F7.8, T06C12.16, T19B4.8,
T19B4.9, T27A3.12, T27A3.9, T28D6.10, T28D6.13, T28D6.15, tos-1, twk-5, uncp-18, W01D2.3, W01D2.9, W03C9.9, W03G11.t1, Y23H5B.10, Y23H5B.7, Y37A1B.332, Y37A1B.333, Y37A1B.335, Y37A1B.336, Y37A1B.337, Y43F8C.22, ZK265.10, ZK484.10, ZK484.9, ZK994.7,
ZK994.t2
